Organism: Homo sapiens
Source: Harmonizome dataset DISEASES Experimental Gene-Disease Association Evidence Scores
Set type: disease
Association: gene-disease associations by integrating evidence from experimental studies
Measurement: genetic association by data aggregation from genome-wide association and other genetic association studies

Genes (147):
- OPTN (optineurin)
- GALNT3 (polypeptide N-acetylgalactosaminyltransferase 3)
- MEPE (matrix extracellular phosphoglycoprotein)
- FAM3C (FAM3 metabolism regulating signaling molecule C)
- LRP5 (LDL receptor related protein 5)
- CTNNB1 (catenin beta 1)
- HROB (homologous recombination factor with OB-fold)
- FUBP3 (far upstream element binding protein 3)
- JAG1 (jagged canonical Notch ligand 1)
- KCNMA1 (potassium calcium-activated channel subfamily M alpha 1)
- SMG6 (SMG6 nonsense mediated mRNA decay factor)
- CIMIP6 (ciliary microtubule inner protein 6)
- AKAP11 (A-kinase anchoring protein 11)
- AXIN1 (axin 1)
- CLCN7 (Cl-/H+ antiporter 7)
- WNT4 (Wnt family member 4)
- MPP7 (MAGUK p55 scaffold protein 7)
- MARK3 (microtubule affinity regulating kinase 3)
- HOXC4 (homeobox C4)
- HOXC6 (homeobox C6)
- WNT16 (Wnt family member 16)
- DHH (desert hedgehog signaling molecule)
- RPS6KA5 (ribosomal protein S6 kinase A5)
- IDUA (alpha-L-iduronidase)
- COLEC10 (collectin subfamily member 10)
- DNM3 (dynamin 3)
- TNFSF11 (TNF superfamily member 11)
- PML (PML nuclear body scaffold)
- MEF2C (myocyte enhancer factor 2C)
- WLS (Wnt ligand secretion mediator)
- GPR141 (G protein-coupled receptor 141)
- NME8 (NME/NM23 family member 8)
- KLHL42 (kelch like family member 42)
- RPS12 (ribosomal protein S12)
- LEKR1 (leucine, glutamate and lysine rich 1)
- SEM1 (SEM1 26S proteasome subunit)
- SOX9 (SRY-box transcription factor 9)
- DCDC1 (doublecortin domain containing 1)
- RIN3 (Ras and Rab interactor 3)
- MAPT (microtubule associated protein tau)
- SUPT3H (SPT3 homolog, SAGA and STAGA complex component)
- GPATCH1 (G-patch domain containing 1)
- INSIG2 (insulin induced gene 2)
- CPED1 (cadherin like and PC-esterase domain containing 1)
- TNFRSF11B (TNF receptor superfamily member 11b)
- PDXDC1 (pyridoxal dependent decarboxylase domain containing 1)
- TRHR (thyrotropin releasing hormone receptor)
- USF3 (upstream transcription factor family member 3)
- NUP205 (nucleoporin 205)
- CPN1 (carboxypeptidase N subunit 1)
- SFRP4 (secreted frizzled related protein 4)
- TMEM263 (transmembrane protein 263)
- PKDCC (protein kinase domain containing, cytoplasmic)
- CCDC170 (coiled-coil domain containing 170)
- FMN2 (formin 2)
- ANAPC1 (anaphase promoting complex subunit 1)
- ALDH7A1 (aldehyde dehydrogenase 7 family member A1)
- ARHGAP1 (Rho GTPase activating protein 1)
- ABCF2 (ATP binding cassette subfamily F member 2)
- CRHR1 (corticotropin releasing hormone receptor 1)
- ESR1 (estrogen receptor 1)
- SOST (sclerostin)
- ADAMTS18 (ADAM metallopeptidase with thrombospondin type 1 motif 18)
- SPTBN1 (spectrin beta, non-erythrocytic 1)
- HDAC5 (histone deacetylase 5)
- GLYAT (glycine-N-acyltransferase)
- C2orf69 (chromosome 2 open reading frame 69)
- RSPO3 (R-spondin 3)
- MECOM (MDS1 and EVI1 complex locus)
- RAP1A (RAP1A, member of RAS oncogene family)
- LIN7C (lin-7 cell polarity scaffold C)
- MIMS1 (mitochondrial inner membrane structural 1)
- SP7 (Sp7 transcription factor)
- TBC1D8 (TBC1 domain family member 8)
- SLC25A43 (solute carrier family 25 member 43)
- XKR9 (XK related 9)
- ADGRV1 (adhesion G protein-coupled receptor V1)
- NRG1 (neuregulin 1)
- NR5A2 (nuclear receptor subfamily 5 group A member 2)
- PLCL1 (phospholipase C like 1 (inactive))
- SOX6 (SRY-box transcription factor 6)
- FAR1 (fatty acyl-CoA reductase 1)
- OSBPL1A (oxysterol binding protein like 1A)
- ERC2 (ELKS/RAB6-interacting/CAST family member 2)
- DLG2 (discs large MAGUK scaffold protein 2)
- CKAP5 (cytoskeleton associated protein 5)
- IBSP (integrin binding sialoprotein)
- TOP2B (DNA topoisomerase II beta)
- DOK6 (docking protein 6)
- TNFRSF11A (TNF receptor superfamily member 11a)
- CTNNBL1 (catenin beta like 1)
- TGFBR3 (transforming growth factor beta receptor 3)
- LMX1A (LIM homeobox transcription factor 1 alpha)
- KCNC2 (potassium voltage-gated channel subfamily C member 2)
- CXCR4 (C-X-C motif chemokine receptor 4)
- NGLY1 (N-glycanase 1)
- IL1RAP (interleukin 1 receptor accessory protein)
- UBXN4 (UBX domain protein 4)
- PARP4 (poly(ADP-ribose) polymerase family member 4)
- CDH2 (cadherin 2)
- TMEM182 (transmembrane protein 182)
- UMOD (uromodulin)
- NPY (neuropeptide Y)
- FRMD4B (FERM domain containing 4B)
- IL21R (interleukin 21 receptor)
- ZNF518B (zinc finger protein 518B)
- BMS1 (BMS1 ribosome biogenesis factor)
- HK2 (hexokinase 2)
- PLCB1 (phospholipase C beta 1)
- CASKIN2 (CASK interacting protein 2)
- RBMS3 (RNA binding motif single stranded interacting protein 3)
- PHACTR1 (phosphatase and actin regulator 1)
- CADM1 (cell adhesion molecule 1)
- CNTNAP2 (contactin associated protein 2)
- VAMP1 (vesicle associated membrane protein 1)
- PIGN (phosphatidylinositol glycan anchor biosynthesis class N)
- POSTN (periostin)
- TBC1D5 (TBC1 domain family member 5)
- CTNNA2 (catenin alpha 2)
- SLC9A2 (solute carrier family 9 member A2)
- FGF14 (fibroblast growth factor 14)
- KCNH8 (potassium voltage-gated channel subfamily H member 8)
- PRL (prolactin)
- PDK1 (pyruvate dehydrogenase kinase 1)
- SCG2 (secretogranin II)
- R3HDM1 (R3H domain containing 1)
- UBR3 (ubiquitin protein ligase E3 component n-recognin 3)
- IL12B (interleukin 12B)
- LCT (lactase)
- SHISA9 (shisa family member 9)
- PLD5 (phospholipase D family member 5)
- ZRANB3 (zinc finger RANBP2-type containing 3)
- LINC03041 (long independently transcribed non-coding RNA 3041)
- HSPA13 (heat shock protein family A (Hsp70) member 13)
- TCOF1 (treacle ribosome biogenesis factor 1)
- RAB3GAP1 (RAB3 GTPase activating protein catalytic subunit 1)
- KIAA1217 (KIAA1217)
- SMC2 (structural maintenance of chromosomes 2)
- RELCH (RAB11 binding and LisH domain, coiled-coil and HEAT repeat containing)
- DCSTAMP (dendrocyte expressed seven transmembrane protein)
- ETV5 (ETS variant transcription factor 5)
- SAXO1 (stabilizer of axonemal microtubules 1)
- HPSE2 (heparanase 2 (inactive))
- FREM1 (FRAS1 related extracellular matrix 1)
- TBX20 (T-box transcription factor 20)
- GMPR (guanosine monophosphate reductase)
- PABPC4L (poly(A) binding protein cytoplasmic 4 like)

Gene set: bone remodeling disease
A bone disease that results_in formation or resorption abnormalities located_in bone. (Human Disease Ontology, DOID_0080005)
